# cerebral cortex ventricular zone

Organism: Mus musculus
Source: Alliance of Genome Resources curated wild-type expression
Aspect: anatomical structure

Genes expressed here (176):
- Adamts4: (TS25, RNA in situ) PMID:22819337
- Stau2: (TS25, immunohistochemistry) PMID:34345913
- Camk1: (TS26, RNA in situ) PMID:17056143
- Nme4: (TS26, RNA in situ) PMID:16082520
- Cul2 (cullin 2): (TS25, RNA in situ) PMID:17974915
- Svet1: (TS27, RNA in situ) PMID:21673655
- Rnf2: (TS26, RNA in situ) PMID:16786585
- Slc23a2: (TS26, RNA in situ) PMID:27596508; (TS26, immunohistochemistry) PMID:27596508
- Taok2: (TS26, immunohistochemistry) PMID:22683681
- Prc1: (TS26, RNA in situ) PMID:10727870
- Npas1: (TS26, immunohistochemistry) PMID:15635607
- Nme2: (TS26, RNA in situ) PMID:16082520
- Sema3f: (TS26, RNA in situ) PMID:20006658
- Tubb3: (TS26, immunohistochemistry) PMID:10920050; (TS26, immunohistochemistry) PMID:27596508
- Msi2: (TS28, immunohistochemistry) PMID:11588182
- Camsap1: (TS26, RNA in situ) PMID:36283405
- Mir9-1: (TS26, RNA in situ) PMID:28790189; (TS27, RNA in situ) PMID:28790189; 1 more
- Cdh2: (TS25, immunohistochemistry) PMID:31076103
- Phactr4: (TS26, immunohistochemistry) PMID:22766235; (TS27, immunohistochemistry) PMID:22766235
- Efnb2: (TS27, RNA in situ) PMID:37149633
- Farp2: (TS25, RNA in situ) PMID:12935915
- Top2b: (TS26, immunohistochemistry) PMID:16923961
- Atg5: (TS26, immunohistochemistry) PMID:25227738; (TS27, immunohistochemistry) PMID:25227738
- Stx12: (TS26, immunohistochemistry) PMID:12172780
- Nr2f1: (TS27, immunohistochemistry) PMID:19160499
- Nme1: (TS28, RNA in situ) PMID:17033939; (TS27, RNA in situ) PMID:17033939; 1 more
- Nr2f2: (TS27, immunohistochemistry) PMID:19160499
- Pak3: (TS25, immunohistochemistry) PMID:19819308
- Arf4: (TS25, immunohistochemistry) PMID:37848288
- Tbr1: (TS26, immunohistochemistry) PMID:25556659
- Sparc: (TS27, immunohistochemistry) PMID:35253855
- Pnck: (TS26, RNA in situ) PMID:17056143
- Gfap: (TS27, immunohistochemistry) PMID:16857183; (TS27, immunohistochemistry) PMID:20798045; 2 more
- Pafah1b1: (TS25, RNA in situ) PMID:22522921
- Stxbp1 (syntaxin binding protein 1): (TS25, immunohistochemistry) PMID:29191246; (TS27, immunohistochemistry) PMID:29191246
- Arx: (TS26, immunohistochemistry) PMID:12379852
- Eomes: (TS26, immunohistochemistry) PMID:39557142; (TS26, immunohistochemistry) PMID:30560934; 4 more
- Ror1: (TS27, RT-PCR) PMID:22328498
- Pak1 (p21 (RAC1) activated kinase 1): (TS25, immunohistochemistry) PMID:19819308
- Emx1: (TS25, immunohistochemistry) PMID:8843394
- Tcf12: (TS25, RNA in situ) PMID:8261111
- Rab18: (TS25, immunohistochemistry) PMID:26879639; (TS27, immunohistochemistry) PMID:26879639
- Hes6 (hairy and enhancer of split 6): (TS25, RNA in situ) PMID:10851137
- Ap1m2: (TS27, RNA in situ) PMID:11591131
- Cfl1 (cofilin 1, non-muscle): (TS26, RNA in situ) PMID:16919471
- Pou3f2: (TS27, immunohistochemistry) PMID:11859196; (TS26, immunohistochemistry) PMID:9106466
- Dkk3: (TS25, RNA in situ) PMID:15527894
- Kat6b: (TS27, RNA in situ) PMID:14766340
- Socs2: (TS25, RNA in situ) PMID:10867663
- Chd8: (TS27, RNA in situ) PMID:30574290
- Mki67 (antigen identified by monoclonal antibody Ki 67): (TS27, immunohistochemistry) PMID:32081718; (TS25, immunohistochemistry) PMID:16627858; 2 more
- Slitrk2: (TS26, RNA in situ) PMID:19924824; (TS25, RNA in situ) PMID:14550773
- Gas1: (TS27, RNA in situ) PMID:11231094
- Sfrp1: (TS28, RNA in situ) PMID:11731256; (TS25, RNA in situ) PMID:11731256; 1 more
- Timeless (timeless circadian clock 1): (TS25, RNA in situ) PMID:25448545; (TS25, immunohistochemistry) PMID:25448545
- Sin3a (SIN3 transcription regulator family member A): (TS26, immunohistochemistry) PMID:27399968; (TS28, immunohistochemistry) PMID:27399968
- Tuba8: (TS26, RNA in situ) PMID:19896110
- Gli1: (TS25, RNA in situ) PMID:11748155
- Otx1: (TS28, RNA in situ) PMID:8743751; (TS26, RNA in situ) PMID:11493521; 1 more
- Mirlet7d (microRNA let7d): (TS27, RNA in situ) PMID:31653921
- Kcnk10: (TS27, RNA in situ) PMID:23236211
- Macroh2a1: (TS27, immunohistochemistry) PMID:34046991
- Camk1g: (TS26, RNA in situ) PMID:17056143
- Mllt1: (TS26, RNA in situ) PMID:19000783
- Maged1: (TS27, RNA in situ) PMID:12204258
- Map2: (TS25, immunohistochemistry) PMID:10920050
- Nav2: (TS27, RNA in situ) PMID:32081718
- Gli3: (TS25, RNA in situ) PMID:11748155
- Tcf4: (TS26, RNA in situ) PMID:16919471
- Mir7-1: (TS27, RNA in situ) PMID:24813889
- Arf5: (TS25, immunohistochemistry) PMID:37848288
- Fezf2: (TS27, RNA in situ) PMID:24618363; (TS27, RNA in situ) PMID:24314728
- Lrrk2: (TS27, RNA in situ) PMID:20403420; (TS26, RNA in situ) PMID:20403420
- H2az2: (TS27, immunohistochemistry) PMID:31712428
- Ror2: (TS27, RT-PCR) PMID:22328498
- Hes5: (TS25, RNA in situ) PMID:12130776
- Hdac2: (TS28, immunohistochemistry) PMID:19380719; (TS26, immunohistochemistry) PMID:16923961
- Strada: (TS25, immunohistochemistry) PMID:20424326
- Dlx2: (TS26, RNA in situ) PMID:1678612
- Ntrk2: (TS28, RNA in situ) PMID:18760367; (TS25, RNA in situ) PMID:8223273
- Stam2: (TS26, knock-in reporter) PMID:22143071; (TS25, knock-in reporter) PMID:22143071
- Lncpnky (lncRNA Pou3f2 adjacent neural key regulator): (TS28, RNA in situ) PMID:25800779
- Slc30a3: (TS26, RNA in situ) PMID:12401442
- Vim: (TS25, immunohistochemistry) PMID:18231966; (TS27, RNA in situ) PMID:7720210
- Wdr47: (TS28, western) PMID:32320668
- Slc1a2: (TS25, RNA in situ) PMID:8601800; (TS26, RNA in situ) PMID:8601800
- Pax6: (TS27, immunohistochemistry) PMID:20798045; (TS27, immunohistochemistry) PMID:19168665; 6 more
- Tenm4: (TS26, RNA in situ) PMID:16919471; (TS27, RNA in situ) PMID:16919471
- Wdr45: (TS25, immunohistochemistry) PMID:34799629; (TS27, immunohistochemistry) PMID:34799629
- Fjx1: (TS27, RNA in situ) PMID:10072791
- Atrx: (TS27, immunohistochemistry) PMID:15668733
- Dct: (TS28, immunohistochemistry) PMID:16857183; (TS27, immunohistochemistry) PMID:16857183
- Ccnd1: (TS25, immunohistochemistry) PMID:16627858
- Foxp1: (TS27, RNA in situ) PMID:12687690
- Ap1m1: (TS27, RNA in situ) PMID:11591131
- Ccnd2: (TS25, immunohistochemistry) PMID:16627858
- Pou3f3: (TS27, RNA in situ) PMID:11859196; (TS27, immunohistochemistry) PMID:11859196
- Mir17 (microRNA 17): (TS27, RNA in situ) PMID:24314167
- Casp3: (TS26, RNA in situ) PMID:9804900; (TS26, immunohistochemistry) PMID:9804900
- Med13: (TS27, RNA in situ) PMID:41663567
- Dpy19l1: (TS27, RNA in situ) PMID:22028030
- Satb2: (TS26, immunohistochemistry) PMID:25556659
- Rnf180: (TS25, RNA in situ) PMID:18363970
- Wdr62 (WD repeat domain 62): (TS25, RNA in situ) PMID:20729831
- Gnb2: (TS26, immunohistochemistry) PMID:28334111
- Emx2: (TS27, RNA in situ) PMID:8743751; (TS26, RNA in situ) PMID:8743751; 1 more
- Pak2: (TS25, immunohistochemistry) PMID:19819308
- Unc5c (unc-5 netrin receptor C): (TS28, RNA in situ) PMID:23457482
- Tra2b: (TS27, immunohistochemistry) PMID:23818142
- Plagl1: (TS26, RNA in situ) PMID:11578877
- Dab1: (TS27, RNA in situ) PMID:12446734; (TS26, RNA in situ) PMID:28968791; 1 more
- Fut4: (TS25, immunohistochemistry) PMID:9174259
- Elp1: (TS26, RNA in situ) PMID:19185337
- Prune1: (TS27, RNA in situ) PMID:17033939; (TS28, RNA in situ) PMID:17033939
- Cdkl3 (cyclin dependent kinase like 3): (TS27, RNA in situ) PMID:20347982; (TS28, RNA in situ) PMID:20347982
- Dclk1: (TS25, immunohistochemistry) PMID:11124993
- Mir9-2: (TS28, RNA in situ) PMID:28790189; (TS27, RNA in situ) PMID:28790189; 1 more
- Mir495: (TS26, RNA in situ) PMID:39664574
- Sema6a: (TS26, RNA in situ) PMID:22821687
- Pcna: (TS26, immunohistochemistry) PMID:27596508
- Nrbp2: (TS27, RNA in situ) PMID:18619852
- Cdh4: (TS26, RNA in situ) PMID:9367432
- Spred1: (TS25, RNA in situ) PMID:20047999
- Pafah1b2: (TS25, RNA in situ) PMID:22522921
- Zfp568 (zinc finger protein 568): (TS28, immunohistochemistry) PMID:23071813
- Rn7sk: (TS27, RNA in situ) PMID:29091296
- Gli2 (GLI-Kruppel family member GLI2): (TS25, RNA in situ) PMID:11748155
- Piezo1 (piezo-type mechanosensitive ion channel component 1): (TS26, RNA in situ) PMID:38411929
- Camk1d: (TS26, RNA in situ) PMID:17056143
- Mir9-3: (TS27, RNA in situ) PMID:28790189; (TS28, RNA in situ) PMID:28790189; 1 more
- Nes: (TS25, immunohistochemistry) PMID:20424326; (TS25, immunohistochemistry) PMID:17145501; 7 more
- Nme3: (TS26, RNA in situ) PMID:16082520
- Psen1 (presenilin 1): (TS25, RNA in situ) PMID:15163631
- Sox2: (TS25, immunohistochemistry) PMID:27142930; (TS26, immunohistochemistry) PMID:18287938; 8 more
- Rgmb: (TS28, RNA in situ) PMID:23457482
- Tnk2: (TS26, RNA in situ) PMID:16750431
- Ring1: (TS26, RNA in situ) PMID:16786585
- Ipo8: (TS26, RNA in situ) PMID:30042658
- Ngfr (nerve growth factor receptor (TNFR superfamily, member 16)): (TS25, RNA in situ) PMID:15163631
- Nfib: (TS28, immunohistochemistry) PMID:18335562; (TS25, immunohistochemistry) PMID:18335562; 1 more
- Cbx2: (TS26, RNA in situ) PMID:16786585
- Ptma: (TS26, RNA in situ) PMID:8866647
- Wnt5a: (TS27, RT-PCR) PMID:22328498
- Neurog2: (TS27, RNA in situ) PMID:15328020
- Mir106a: (TS27, RNA in situ) PMID:24314167
- Ccne1: (TS27, RNA in situ) PMID:20863901; (TS27, immunohistochemistry) PMID:20863901
- Snx3: (TS26, RNA in situ) PMID:20817026
- Lingo1: (TS28, immunohistochemistry) PMID:18186492
- Cdk5: (TS25, immunohistochemistry) PMID:31076103
- Sdccag8: (TS25, knock-in reporter) PMID:25088364
- Unc5d: (TS27, RNA in situ) PMID:21673655
- Rgma: (TS28, RNA in situ) PMID:23457482
- Hdac1: (TS28, immunohistochemistry) PMID:19380719
- Tead1: (TS26, immunohistochemistry) PMID:39557142
- Hopx: (TS26, RNA in situ) PMID:15967424
- Nrg1: (TS26, RNA in situ) PMID:9342050
- Cyb5d2: (TS26, RNA in situ) PMID:19968755
- Slc1a3: (TS25, RNA in situ) PMID:8601800; (TS26, RNA in situ) PMID:8601800
- Neo1: (TS28, RNA in situ) PMID:23457482
- Erbb4: (TS26, RNA in situ) PMID:9342050
- Cul5: (TS26, knock-in reporter) PMID:30269386; (TS25, RNA in situ) PMID:17974915; 1 more
- Pttg1: (TS26, RNA in situ) PMID:10727870
- Upf3b: (TS26, immunohistochemistry) PMID:23821644
- D130043K22Rik (RIKEN cDNA D130043K22 gene): (TS26, RNA in situ) PMID:16600991
- Cdk4: (TS26, RNA in situ) PMID:16919471
- Bmerb1: (TS25, immunohistochemistry) PMID:25099998
- Nfia: (TS28, immunohistochemistry) PMID:18335562; (TS25, immunohistochemistry) PMID:18335562; 1 more
- Kcnk2: (TS27, RNA in situ) PMID:23236211
- Trip6 (thyroid hormone receptor interactor 6): (TS28, immunohistochemistry) PMID:25044744
- Sox4os: (TS25, RNA in situ) PMID:26802803; (TS27, RNA in situ) PMID:26802803
- Slitrk1 (SLIT and NTRK-like family, member 1): (TS26, RNA in situ) PMID:19924824
- Rnf31: (TS25, RNA in situ) PMID:14678832
- Efna2: (TS26, immunohistochemistry) PMID:28924206
- Il6st: (TS26, immunohistochemistry) PMID:12097503
- Fkbp15: (TS26, RNA in situ) PMID:16756961
- Bmpr2: (TS27, immunohistochemistry) PMID:24314167

Identifier: EMAPA:32707
Parent terms: part of cerebral cortex
